Organism: Rattus norvegicus
Source: miEAA, GO Annotations indirect mature

microRNAs (1):
- rno-miR-122-5p

microRNA set: neutrophil differentiation (GO:0030223)
